# U4atac/U6atac snRNP

Organism: Homo sapiens
Source: Gene Ontology annotations
Aspect: cellular component
Evidence codes: IDA direct assay; NAS non-traceable author statement

A ribonucleoprotein complex that contains the extensively base paired small nuclear RNAs U4atac and U6atac, a heptameric ring of Sm proteins associated with U4atac, the Lsm2-8 heptameric ring complex associated with U6atac, as well as several proteins that are unique to the U4atac snRNP or U6atac snRNPs, some of which remain associated with the U4atac/U6atac snRNA both while the U4atac snRNP is free or assembled into a series of spliceosomal complexes.

Genes annotated directly (19):
- LSM2 (LSM2 homolog, U6 small nuclear RNA and mRNA degradation associated): part of, NAS PMID:11971955
- LSM3 (LSM3 homolog, U6 small nuclear RNA and mRNA degradation associated): part of, NAS PMID:11971955
- LSM4 (LSM4 homolog, U6 small nuclear RNA and mRNA degradation associated): part of, NAS PMID:11971955
- LSM5 (LSM5 homolog, U6 small nuclear RNA and mRNA degradation associated): part of, NAS PMID:11971955
- LSM6 (LSM6 homolog, U6 small nuclear RNA and mRNA degradation associated): part of, NAS PMID:11971955
- LSM7 (LSM7 homolog, U6 small nuclear RNA and mRNA degradation associated): part of, NAS PMID:11971955
- LSM8 (LSM8 homolog, U6 small nuclear RNA associated): part of, NAS PMID:11971955
- PRPF3 (pre-mRNA processing factor 3): part of, NAS PMID:11971955
- PRPF31 (pre-mRNA processing factor 31): part of, NAS PMID:11971955
- PRPF4 (pre-mRNA splicing tri-snRNP complex factor PRPF4): part of, NAS PMID:11971955
- SART3 (spliceosome associated factor 3, U4/U6 recycling protein): part of, NAS PMID:11971955
- SNRPB (small nuclear ribonucleoprotein polypeptides B and B1): part of, NAS PMID:11971955
- SNRPD1 (small nuclear ribonucleoprotein D1 polypeptide): part of, NAS PMID:11971955
- SNRPD2 (small nuclear ribonucleoprotein D2 polypeptide): part of, NAS PMID:11971955
- SNRPD3 (small nuclear ribonucleoprotein D3 polypeptide): part of, NAS PMID:11971955
- SNRPE (small nuclear ribonucleoprotein polypeptide E): part of, NAS PMID:11971955
- SNRPF (small nuclear ribonucleoprotein polypeptide F): part of, NAS PMID:11971955
- SNRPG (small nuclear ribonucleoprotein polypeptide G): part of, NAS PMID:11971955
- SNU13 (small nuclear ribonucleoprotein 13): part of, NAS PMID:11971955

Shown not to apply (1):
- SART3 : colocalizes with, IDA PMID:14749385

Identifier: GO:0071002
Parent terms: is a spliceosomal snRNP complex
